Organism: Bos taurus
Source: Gene Ontology annotations
Aspect: molecular function
Evidence codes: IEA electronic annotation; ISS sequence or structural similarity

Genes annotated directly (1):
- ATG3 (autophagy related 3): enables, ISS; IEA

Further genes annotated to more specific terms (1):
- ATG10 (autophagy related 10)

GO term: Atg12 transferase activity
Catalysis of the transfer of ATG12 from one protein to another via the reaction X-ATG12 + Y = Y-ATG12 + X, where both X-ATG12 and Y-ATG12 are covalent linkages.
Identifier: GO:0019777
Parent terms: is a ubiquitin-like protein transferase activity
Child terms with annotated genes: Atg12 conjugating enzyme activity (1)
